CAMK2D (calcium/calmodulin dependent protein kinase II delta)
Homo sapiens, KEA3, HIPPIE library

Content: binding partners from HIPPIE

Interacting proteins (156):
THUMPD3, ZYX, CAMK2D, FBLIM1, MTG1, KIFAP3, KBTBD2, DNAH14, SMC1A, SNRPN, CXXC1, ITPR1, BANP, BAP1, CD5, SETD1A, BRCA1, CDK5RAP3, MOAP1, PJA2, TBK1, TPRN, IKBKG, MOK, SCRN2,
BIRC6, DACT2, PUSL1, ZNF843, HNMT, CUL7, WASF3, C6orf141, DIDO1, TSR3, DPH1, ARL2BP, HCFC1, NEDD8, RELA, FAM171B, ERCC8, AMER1, IFIH1, GRB2, APPBP2, CYLD, ZRANB3, BOD1L1, ABI2,
ITPR2, FXR2, APBA2, NACAD, FLNB, DTL, REC8, CDKN1A, HSP90AA1, FNDC3B, NDUFA8, OGT, EPHA10, DVL2, CEP76, TRMT61A, SUMO1, DOCK7, TTC5, NEDD1, WDR76, TIRAP, CAMSAP1, MRPL11, CAMK2G,
LMTK2, JUN, STAT1, WBP2, TFCP2, PIP5K1A, GRIN2B, ABI1, MAGEB4, FKBP5, LIN54, HSPA8, ALAS1, RYR2, KANSL3, TSHR, MTA2, FKBP1B, CTNND1, HSP90AB1, RCHY1, MAP7, GPRASP1, BTF3, MAGED1,
USP13, HDAC4, RBPJ, ARRB2, PPFIBP1, AP2A2, NEURL4, AIM2, SMARCB1, MYC, INPPL1, WNT4, UNG, PEX5, EIF4B, SCN5A, STAT2, CAMK2B, IQCF1, MYLK, DBNL, ACTN2, NCKAP1, NEK1, CYFIP2,
DNMBP, CYFIP1, MRM2, CREM, DDHD1, SRPK1, ESR2, ZBTB2, CAMK2A, STIP1, SPATA2L, SPATA24, RBM42, ARHGAP25, UBR5, TP53INP1, DNAL4, TNPO2, KIF3C, RPS4X, ELP3, WASF2, HAUS2, VIM, SMC3,
UNK, NIN, ECHS1, SENP5, EGLN3, N4BP2
